Organism: Homo sapiens
Source: miEAA, miRWalk GO mature

microRNAs (32):
hsa-let-7a-5p, hsa-let-7b-5p, hsa-let-7c, hsa-let-7c-5p, hsa-let-7f-5p, hsa-let-7g-5p, hsa-miR-10a-5p, hsa-miR-10b-5p, hsa-miR-124-3p, hsa-miR-135a-5p, hsa-miR-145-5p, hsa-miR-17-5p, hsa-miR-20a-5p, hsa-miR-21-5p, hsa-miR-24-3p, hsa-miR-26a-5p, hsa-miR-26b-5p, hsa-miR-320a-3p, hsa-miR-320b, hsa-miR-335-5p, hsa-miR-34a-5p, hsa-miR-34b-3p, hsa-miR-34b-5p, hsa-miR-34c-5p, hsa-miR-378a-3p,
hsa-miR-423-5p, hsa-miR-429, hsa-miR-449c-5p, hsa-miR-451a, hsa-miR-744-5p, hsa-miR-92a-3p, hsa-miR-98-5p

microRNA set: GO0015671 oxygen transport
